Set: fatty acid homeostasis (GO:0055089)
Species: Drosophila melanogaster
Database: FlyEnrichr library GO Biological Process GeneRIF
Set type: genes linked to the term through PubMed papers that mention both

Genes (9):
192347, ACC, Akh, Itpr, Sirt4, SREBP, mTor, Ucp4C, Wwox
